Lagopus muta: curated Gene Ontology annotations
Source: UniProt-GOA
Evidence codes: ISS sequence or structural similarity

apical part of cell (cellular component, GO:0045177)
- ZPC (Zona pellucida sperm-binding protein 3): located in, ISS (part of granulosa cell)

extracellular region (cellular component, GO:0005576)
- ZPC: located in, ISS
